Organism: Sus scrofa
Source: TISSUES (Jensen lab), knowledge channel; confidence from 1 to 5
Aspect: BrendaTissueOBO

Genes annotated directly (3):
- INHBA (inhibin subunit beta A): confidence 4, UniProtKB-RC
- INHBB (inhibin subunit beta B): confidence 4, UniProtKB-RC
- INHA (inhibin subunit alpha): confidence 4, UniProtKB-RC

Term: follicular fluid
Follicular fluid is a liquid which fills the follicular antrum and surrounds the ovum in an ovarian follicle. This fluid is rich in hyaluronic acid.
Identifier: BTO:0004383
Parent terms: part of ovarian follicle
